peroxisome biogenesis disorder 1B
Xenopus tropicalis, Alliance of Genome Resources disease annotations

A peroxisome biogenesis disorder that is characterized by the overlapping phenotypes of neonatal adrenoleukodystrophy and infantile Refsum disease and that has material basis in homozygous or compound heterozygous mutation in the PEX1 gene on chromosome 7q21.

Identifier: DOID:0081240
Synonyms: PBD1B
Parent terms: is a autosomal recessive disease; is a peroxisomal biogenesis disorder
Evidence codes: IEA electronic annotation

Associated genes (1):
- pex1 (peroxisomal biogenesis factor 1): implicated via orthology, IEA based on PEX1 (Hsa), Pex1 (Dme)
